# cone-rod dystrophy 19

Organism: Xenopus laevis
Source: Alliance of Genome Resources disease annotations
Evidence codes: IEA electronic annotation

A cone-rod dystrophy that has material basis in homozygous or compound heterozygous mutation in the TTLL5 gene on chromosome 14q24.

Associated genes (1):
- ttll5.L (tubulin tyrosine ligase like 5 L homeolog): implicated via orthology, IEA based on TTLL5 (Hsa)

Identifier: DOID:0111025
Synonyms: CORD19; TTLL5-RELATED CONDITION; TTLL5-RELATED DISORDERS
Parent terms: is a cone-rod dystrophy; is a retinitis pigmentosa
